Mesenchymal cell, Bone, Multiple Myeloma
Homo sapiens, CellMarker 2.0

Cell Ontology: CL:0008019
Papers: Twist-1 is upregulated by NSD2 and contributes to tumour dissemination and an epithelial-mesenchymal transition-like gene expression signature in t(4;14)-positive multiple myeloma. Cancer letters 2020 (PMID 32014459)
Tissue: Bone
Condition: Multiple Myeloma

Marker genes (2):
- VIM (vimentin): experiment (PMID 32014459)
- CDH2 (cadherin 2): experiment (PMID 32014459)
